Organism: Homo sapiens
Source: TargetScan Human 7.2
Method: predicted from conserved seed matches in 3' UTRs; 8mer sites are usually the strongest, then 7mer-m8 and 7mer-A1

Predicted targets whose best site is 7mer-a1 (722):
ABAT, ABHD13, AC104841.2, ACER2, ACOX1, ACVR2B, ADAM17, ADAMTS16, ADAMTS2, ADARB1, ADCY6, ADPGK, AFF3, AGFG1, AGO1, AGO3, AGPAT2, ALDH1A3, AMD1, AMER2, ANGPTL1, ANKFY1, ANKH, ANKRD12, ANKRD13C,
ANKRD13D, ANKRD27, ANKRD33B, ANKRD40, ANO6, ANP32E, AP3B1, AP3M1, AP4E1, ARFGEF1, ARHGAP24, ARHGAP29, ARHGEF26, ARL4D, ARL5A, ARL5B, ARL6, ARMCX3, ASF1A, ATAD1, ATF7IP, ATOSB, ATP12A, ATP2A1, ATP6V1C1,
ATP8B2, B3GALNT2, B3GALT1, B3GALT6, B3GAT1, BAIAP2L1, BANP, BCL10, BCL2L2, BDP1, BECN1, BEGAIN, BICDL1, BLTP3B, BPNT2, BRMS1L, BRPF3, BRSK2, BRWD3, BTAF1, C1orf52, C2CD4C, C3orf38, C6orf132, C9orf40,
CABLES1, CALCR, CAPZA1, CASZ1, CCDC68, CCND2, CCNDBP1, CD40LG, CDC42BPA, CDC42BPG, CDC42SE2, CDC73, CDH1, CDK12, CDK13, CDK5R1, CEACAM1, CEP57, CEP85, CFL2, CGGBP1, CGRRF1, CHD7, CHIC2, CHL1,
CHST11, CHUK, CISD3, CKAP5, CLCN3, CLDN11, CLDN23, CLMB, CLTC, CNNM2, CNOT12, COBLL1, COPS2, COQ10A, CORO1C, COX17, CPD, CREBBP, CREBZF, CRKL, CRNKL1, CRTC3, CSE1L, CTDSPL2, CTH,
CWC22, CYFIP1, CYP20A1, DAAM2, DARS1, DAZ1, DAZ2, DAZ3, DAZ4, DAZL, DBF4, DCX, DDHD1, DDN, DDR2, DDX42, DENND2C, DESI1, DESI2, DGKD, DHH, DIXDC1, DLC1, DLD, DLGAP2,
DLL4, DNAJB1, DNAJB4, DNAJC11, DNAJC15, DNAJC18, DNAJC19, DNAJC2, DNAJC27, DNMBP, DNMT3A, DOT1L, DPP3, DPP9, DPY19L3, DR1, DSC3, DSCAM, DUSP4, DYRK2, EDEM1, EDEM3, EFNA2, EFNA4, EIF3A,
EIF4E, ELAVL3, ELK3, ELOC, EMC8, EMP1, EMP2, EMSY, EN2, ERI1, ERLIN2, ERO1B, ERP44, ESCO1, ESCO2, ESF1, ESYT2, ETV1, ETV6, EVI5, EXOSC3, EXPH5, F2RL1, F3, FA2H,
FAHD2A, FAM117B, FAM131B, FAM168B, FAT3, FAXC, FBXL16, FBXL17, FBXL4, FBXO30, FBXO46, FDX1, FGF2, FGF23, FGF7, FGFR4, FGR, FNIP2, FOXN2, FOXO6, FRAS1, FREM2, FRRS1L, FRS2, FSTL4,
FTO, FTSJ3, FZD3, GABPA, GABRB1, GAN, GAS1, GATA6, GDI2, GEMIN8, GFPT2, GINS2, GK, GLIPR1, GLIS2, GLUL, GNA13, GOPC, GOSR1, GPD2, GPR137B, GPR161, GPRC5B, GREB1, GREM2,
GRHL2, GRID1, GTF2E2, GTPBP1, H3-3B, HACD2, HCN4, HELZ, HERPUD2, HHIP, HIF1A, HIPK2, HMGN2, HMGN5, HNF4G, HNRNPA0, HNRNPA3, HOXB5, HPSE, HRK, HS3ST3A1, HS3ST3B1, HSPE1-MOB4, HSPH1, IAH1,
ICAM5, ICE1, ID3, IDE, IDH2, IFNG, IGDCC4, IGSF11, IL10, IL1A, IL4, INO80, IPO7, IQGAP2, IRF1, ISG20L2, ITFG1, ITGA9, JAKMIP2, JAM3, KANSL1, KCMF1, KCNB1, KCTD15, KDELR1,
KDM6B, KDM7A, KIAA0408, KIF1A, KIT, KLF3, KLF7, KLHDC3, KLHL15, KLHL3, KRCC1, KRT5, LAMC1, LANCL3, LCOR, LDLRAD4, LEPROTL1, LGR5, LIFR, LIN7A, LIX1L, LMBRD2, LMO7, LMTK2, LMX1A,
LPCAT1, LPP, LRIG1, LRIG2, LRIG3, LRP2BP, LRRC40, LRRC55, LRRC57, LRRC8B, LRRC8C, LRRFIP2, MAD2L1, MAFG, MAML2, MAN1A2, MAP7, MAPK8IP2, MAPKBP1, MARCHF7, MATN3, MBOAT2, MCC, MCMBP, MCOLN2,
MET, MFAP3L, MFHAS1, MIA3, MID1, MIDEAS, MISO1, MOB4, MORC2, MPZL3, MSH2, MTDH, MTUS2, MYCL, MYNN, MYO1E, MYRIP, N4BP2, NCAPD3, NCBP3, NCOA1, NDNF, NDUFB9, NECTIN1, NEGR1,
NEK6, NET1, NETO2, NFATC2, NFE2L1, NFE2L3, NFKB1, NFU1, NFYA, NFYB, NHLH1, NKAIN1, NKRF, NKX3-2, NOTCH1, NOTCH3, NOTUM, NPEPPS, NPFFR1, NPTX1, NPTX2, NR2C2, NRARP, NRG2, NUDT11,
NUDT4, NUP58, NUP88, OCLN, OGFRL1, ORC4, OSM, OSTM1, OTC, OTUD7B, OVOL1, PAG1, PAK2, PAK4, PALM2, PAN2, PARM1, PCNX1, PCSK1, PCSK5, PCSK6, PCYT1B, PDCD4, PDCL, PDCL3,
PDE10A, PDE3A, PDHB, PDK4, PDS5A, PEAK1, PGR, PHF21A, PHF8, PI15, PIAS2, PIK3CB, PIP5K1C, PKNOX1, PKNOX2, PLAAT3, PLCD1, PLD5, PLEKHG5, PLPPR5, PLXDC2, PLXNC1, PMAIP1, PNO1, POPDC3,
PPARGC1B, PPP1R12B, PPTC7, PRDM5, PREX1, PREX2, PRICKLE1, PRKAR2B, PRKRA, PRPF38B, PRPF40B, PRRC1, PRRG1, PRRG4, PSD3, PSIP1, PTAR1, PTEN, PTPN5, PTPRG, PURB, PWWP3B, PYGO1, RAB11FIP2, RAB21,
RAB33B, RAB9A, RAD23A, RASGRP3, RASSF3, RBBP8, RBFOX2, RBL2, RBM28, RBM3, RBM33, RBPMS, RCC1, RDH10, RERG, REV1, RGMB, RGP1, RGS4, RGS7BP, RIC1, RIPOR2, RMND5A, RMND5B, RNF11,
RNF115, RNF126, RNF152, ROR1, RORB, RP2, RPRD1A, RPS6KA4, RRAGD, RRN3, RTN4RL1, RWDD4, RYBP, SAMD4A, SAR1B, SATB1, SAYSD1, SBF2, SBNO1, SCMH1, SDC2, SDC3, SDK2, SEC63, SEMA4D,
SEPHS1, SEPTIN7, SERINC5, SETD1A, SETD1B, SETD9, SETX, SFT2D2, SFT2D3, SGIP1, SGTB, SH3BP5, SHANK3, SHISA5, SHISA6, SHOC2, SIM1, SIX2, SKI, SKP1, SLC17A5, SLC20A2, SLC25A12, SLC25A26, SLC26A2,
SLC2A1, SLC30A5, SLC30A6, SLC33A1, SLC35E1, SLC43A1, SLC43A2, SLC6A1, SLC6A8, SLC7A14, SLIT2, SLITRK2, SMAD7, SMARCA5, SMARCAD1, SMARCC2, SMC3, SMIM14, SMOC1, SMTNL2, SNAP25, SNTB1, SNX29, SNX9, SOCS3,
SOCS4, SOX3, SOX4, SPCS1, SPHAR, SPIN1, SPPL2A, SREBF1, SREK1IP1, SRI, SRSF6, ST8SIA2, ST8SIA5, STAT5B, STIL, STIM2, STK24, STRN, STRN4, STT3A, STX16, STX6, STX7, STYX, SULT1B1,
SUPT3H, SYT7, SZRD1, TANC2, TAP1, TAPT1, TASOR2, TBC1D15, TBX15, TBX5, TEAD1, TEAD3, TENT4B, TFAM, TGDS, THBS1, THG1L, THOC1, THRA, TIGD2, TIMM22, TLCD5, TLK1, TLX1, TM9SF2,
TMEM132D, TMEM198, TMEM201, TMEM216, TMEM237, TMEM240, TMEM248, TMEM26, TMEM33, TMEM39A, TMEM64, TMOD1, TMOD3, TMTC3, TNFRSF6B, TNR, TOMM40, TOR1B, TRAF3, TRANK1, TRAPPC8, TRERF1, TRHDE, TRIP4, TRPM7,
TRRAP, TSC1, TSEN15, TSKU, TTBK2, TTLL7, TULP4, TUSC1, TWF1, UBALD2, UBE2J1, UBE2N, UBE2V2, UBE2W, UBN2, UGDH, UGGT1, UNC5C, URB1, USP1, USP13, USP18, USP28, USP46, USP47,
VASN, VCAN, VCL, VEGFC, VPS29, VPS37A, VPS37C, VPS4A, VSNL1, VWDE, WASF2, WDR12, WDR37, WDR43, WNT2B, WNT3, WWC3, XPO4, XRCC5, XRN1, XTBD1, YES1, YIPF6, ZBED4, ZBTB10,
ZBTB11, ZBTB16, ZBTB21, ZBTB7C, ZDHHC20, ZFYVE16, ZMYM3, ZNF106, ZNF292, ZNF384, ZNF395, ZNF518B, ZNF592, ZNF598, ZNF618, ZNF652, ZNF654, ZNF704, ZNF740, ZNF839, ZNRF2, ZSWIM5

Predicted targets whose best site is 7mer-m8 (282):
ABCA1, ABHD15, ACIN1, ACVR1C, ADAMTS5, AFF4, AKT3, ALAS1, ALX4, AMMECR1, ANKIB1, AP001267.2, AP1AR, APPBP2, APPL1, ARAP3, ARHGAP19-SLIT1, ARHGAP35, ARHGEF40, ARID1B, ARMC8, ATF6, ATP13A3, ATP2B4, ATXN7L2,
AVPR1A, AZIN1, B4GALT4, BAZ2A, BBX, BCOR, BDH1, BHLHE41, BMPR1A, BNIP2, CALN1, CAMK2A, CAND1, CARM1, CASD1, CAST, CAV2, CD47, CD69, CDON, CERCAM, CFAP69, CHMP7, CIBAR1, CIT,
CLCN5, CLK4, CLSTN2, CMTM6, CNTNAP1, CNTNAP2, COG3, COX7B, CREB1, CREBRF, CRY2, CUL4A, DAPP1, DCAF5, DDX5, DEK, DGKH, DHX35, DHX40, DIAPH2, DLG1, DLX3, DUSP2, EHD4, ELAVL2,
ELP5, EPN2, ERN1, ESYT3, FAM124B, FAM162B, FBXO21, FBXO3, FBXO38, FEM1C, FKBP7, FLRT2, FNIP1, G3BP1, GARRE1, GAS7, GINM1, GOLGA1, GPATCH2L, GRIK1-AS2, GRIN2B, GRWD1, GTF3C2, HAS3, HERPUD1,
HIPK1, HNRNPU, HOXA1, HOXA10, HOXC12, HSPA4L, HYCC1, IFFO2, IGF1, IL6ST, INSM1, IPMK, IRF2BPL, IRF9, IRS1, ISY1-RAB43, JAK1, JCAD, KCNA4, KCNAB1, KCNK1, KIF2A, KLF10, KLHL9, KMT2D,
KMT5A, LHX1, LIN7C, LNPEP, LUC7L, LZIC, MAFF, MAGI3, MAP3K1, MAPK6, MARCHF2, MATCAP2, MB21D2, MBNL3, MCHR2, MED14, MEMO1, MITF, MLF1, MOSPD1, MPPED2, MXI1, MYO1C, NABP1, NCK1,
NCK2, NCOA2, NECAB1, NHLH2, NIPA1, NPAT, NR4A3, OGT, ONECUT3, OTUD4, PALM3, PBX1, PDGFRA, PHF3, PHIP, PIK3C2A, PIP4P2, PKN3, PLAGL2, PLEKHA3, POGLUT3, POSTN, POU3F1, POU3F3, PPIP5K2,
PPL, PRDM16, PRKAR2A, PRKG1, PRNP, PROX1, PRSS12, PTPRB, PUM1, PUM2, RAB11B, RAB43, RANBP2, RAPSN, RASEF, RCN2, RERE, REST, RHOC, RLIM, RNF125, RNF150, RNF24, RPP14, RPS6KA3,
RSF1, RUNX1T1, S1PR1, SAMD12, SAP30L, SEC62, SELENOK, SERBP1, SESN3, SESTD1, SETD3, SGCE, SH3RF3, SHC3, SHISAL1, SIRT7, SIVA1, SIX4, SLC16A12, SLC24A2, SLC25A16, SLC25A30, SLC30A9, SLC35E2A, SLC35E2B,
SLC6A6, SLC71A1, SLIT1, SLITRK4, SNTB2, SNX11, SNX3, SORT1, SPCS3, SPRY3, SPTLC2, ST6GALNAC5, STK35, STRN3, SUMO2, TAF13, TAFA1, TBC1D9, TCF21, TGIF2, TMEM106B, TMEM167A, TMEM245, TNIK, TNRC6C,
TOR1AIP1, TRIOBP, TSC22D2, TSPAN14, TSPAN3, TUT4, TVP23B, U2SURP, UBE2E3, UBE2Z, UBXN7, UHMK1, UNKL, USP15, VEZT, VGLL3, VPS54, WNT11, YY1, ZBTB20, ZBTB34, ZBTB43, ZC3H12B, ZC3H12C, ZDHHC21,
ZFYVE26, ZNF24, ZNF282, ZNF451, ZNF516, ZNF770, ZNF831

Predicted targets whose best site is 8mer (386):
SNX6, METTL16, ENAH, MTMR9, CEP128, SPOCK2, TM9SF3, SMAD2, ICMT, FAM227A, RANGRF, SELENOT, KRR1, SRGAP1, KAT6B, SYT6, DCAF12, DIPK1A, SLC30A7, KPNA4, ZNF664, LUZP2, SIAH2, ZNF503, TNKS2,
PCGF3, SFPQ, DYNC1I2, HSD11B1, PM20D2, IGF2BP3, POLI, ALCAM, NBEAL1, EDA2R, ARMC10, ZNF304, PLXND1, NPAS4, HDLBP, ZNF75D, DUSP19, BLCAP, TNS1, CAMSAP2, PIK3CA, ZFPM2, MED28, PDIK1L, FBLN7,
YAF2, UBE2D1, VIRMA, C1QTNF3, BRWD1, RORC, BACE1, AHR, CWC25, PIK3C3, UCP3, GALNT13, SMCHD1, SAMD15, MYLK, PDS5B, ROCK1, KCNJ16, HNRNPH3, SOWAHB, ARL4A, NSUN3, HIVEP2, TMEM67, NFAT5,
JAZF1, SYDE2, PTS, MYO10, MED12L, ABCD2, SH3KBP1, SWAP70, QSER1, SYNCRIP, STOML3, ANO2, ALS2, HAPLN1, DRP2, MYF5, KIF13A, ODF2L, ELAVL4, AGPAT5, TCF4, RAB27B, RHOA, RPS6KA6, RBBP6,
RNF103, SENP5, SCARB2, HECW2, APH1B, CXCL14, NFE2L2, POLR1F, SNAP29, RAB11A, G2E3, MACROD2, NSG2, FHL2, EIF3J, MAP3K2, NDFIP2, POPDC1, ENSG00000267618, PLEKHA7, C3orf70, PANK3, HERC3, POFUT4, HS2ST1,
SCAI, CD109, ZBTB7A, ONECUT2, FGF12, CAPN7, IGSF10, CYLD, FIGN, IRF2BP1, PHC1, MAPK14, TRPM3, LDB2, RGPD6, SLC30A10, RAP1A, RGS17, FHIP2A, PRPF40A, BRD7, HMGB1, CHIC1, DCTN5, VHL,
ZNF829, SLC16A9, ARHGEF6, CEPT1, ARL4C, ANKRD62, EDNRB, SMLR1, ZC3H6, YTHDF3, NR1D2, SVIL, METTL9, TMEM130, AGPS, GPR75, CABP7, SOWAHC, TMEM108, KRIT1, RHOBTB1, MEX3A, PLCL1, CYP26B1, NOG,
LRP8, SVIP, E2F7, CSMD3, SYAP1, CCNG2, NUCKS1, EIF5A2, AGAP2-AS1, DNAAF10, PAQR3, CLIP4, SCN1A, CALM1, PRKCA, FBXL3, C2CD5, RB1CC1, SMIM15, KCNJ6, DCUN1D5, NR2C1, RNF7, B2M, RFFL,
GCC2, SULF2, ADIPOR2, BOD1L1, WDR17, PTP4A1, ONECUT1, DBNL, LLPH, PAIP1, SERTAD2, BCLAF3, CPNE8, MON2, NSL1, ZBTB37, GULP1, SGMS2, RNF182, EIF2S1, LRRC59, NMD3, GNG13, ACTRT3, SSH1,
SUN1, GLCE, PHLDA1, BRAP, WWC2, KICS2, FBRSL1, ARFRP1, SLK, RNH1, TTPA, AK3, MRPS23, LRP12, RPS6KB1, MICAL2, ACTC1, RGPD4, RBM7, TMEM44, GPR37, TERF1, EVI2B, REV3L, OTP,
MZT1, ADGRB3, ITGA6, FBN1, ATP1B1, PAPPA2, NT5C1B-RDH14, MED17, LRP1B, MAT2A, OSBPL6, C21orf91, CTSS, NPBWR1, ABCG1, ZCCHC14, FRMD6, THAP2, RPAP3, ACTR10, DDHD2, LRMDA, OCRL, ASB7, CCNJ,
GRAMD1C, WDHD1, LHFPL3, SLC17A8, CADM3, SSBP2, FGD6, ANKRD28, ACTR3, PLD1, ZNF514, RPS6KA5, FAM13B, DCUN1D1, HOXB2, YPEL2, ATP2C1, BTBD10, XIAP, KCNS3, ATP11A, ENTPD1, SERINC3, AFG1L, CPEB3,
SLC5A3, VMP1, UBR3, IGFBP3, SMC5, ARG1, TOGARAM2, CEP57L1, C5orf47, EPAS1, GNAL, SMS, MSRB3, SLC12A5, H3-3A, RBM24, NFAM1, DMD, ST6GALNAC3, ANKRD29, LEPROT, NPNT, SLC30A4, SLC67A2, GRM5,
RNF217, ADGRL3, ANKRD45, ZNF513, BMP2K, AS3MT, EIF1AX, PLAT, TCP11L2, HEATR3, TMEM170B, LTAP1, TOX2, FSD2, CASK, FAR1, MAL, GPR15, DIO2, ZNF10, YOD1, LIMS1, SCN2A, ATP7A, LBR,
SMURF1, TMEM168, USP38, MAML1, SLC25A32, APLN, FAM171B, MAP9, EIF5B, TBC1D8B, XPOT, BRD1, NT5C1B, ADAMTS1, MACF1, DIPK2A, MYO9A, SHCBP1, CXADR, HLTF, KCNQ3, SWSAP1, RWDD2A, SLC25A53, NEXMIF,
USP25, EXOC5, ATF1, NFATC3, ZFP36L2, FUT8, TTC28, GUCY1B1, ZNF777, USP9X, CAPN10

microRNA family: miR-340-5p
